Organism: Mus musculus
Source: Alliance of Genome Resources curated wild-type expression
Aspect: anatomical structure

Genes expressed here (6):
- Jade1 (jade family PHD finger 1): (TS14, knock-in reporter) PMID:14612400
- Hoxa3 (homeobox A3): (TS13, RNA in situ) PMID:2904354
- Lbx1 (ladybird homeobox 1): (TS13, RNA in situ) PMID:10653966
- Cdx1 (caudal type homeobox 1): (TS13, immunohistochemistry) PMID:7900985
- Myf5 (myogenic factor 5): (TS14, immunohistochemistry) PMID:7929574
- Prtg (protogenin): (TS13, RNA in situ) PMID:16881056

Structure: somite 04
Identifier: EMAPA:16176
Parent terms: is a head somite; part of head paraxial mesenchyme
